# BODY MASS INDEX (AGE LESS THAN50)

Organism: Homo sapiens
Source: Enrichr library GWAS Catalog 2025
Set type: genes mapped to variants associated with a trait
Resource: https://www.ebi.ac.uk/gwas

Genes (43):
- CENPO (centromere protein O)
- ZPBP (zona pellucida binding protein)
- RIC3 (RIC3 acetylcholine receptor chaperone)
- GRB10 (growth factor receptor bound protein 10)
- DNMT3A (DNA methyltransferase 3 alpha)
- AKIP1 (A-kinase interacting protein 1)
- ERICH3 (glutamate rich 3)
- TNNI3K (TNNI3 interacting kinase)
- DDC (dopa decarboxylase)
- TYW3 (tRNA-yW synthesizing protein 3 homolog)
- MC3R (melanocortin 3 receptor)
- LMO1 (LIM domain only 1)
- SPMIP7 (sperm microtubule inner protein 7)
- RASAL2 (RAS protein activator like 2)
- DTNB (dystrobrevin beta)
- FIGNL1 (fidgetin like 1)
- PTRHD1 (peptidyl-tRNA hydrolase domain containing 1)
- FTO (FTO alpha-ketoglutarate dependent dioxygenase)
- TRIM66 (tripartite motif containing 66)
- ADCY3 (adenylate cyclase 3)
- STK33 (serine/threonine kinase 33)
- TMEM18 (transmembrane protein 18)
- TMEM9B (TMEM9 domain family member B)
- FPGT (fucose-1-phosphate guanylyltransferase)
- RPL27A (ribosomal protein L27a)
- POMC (proopiomelanocortin)
- ASCL3 (achaete-scute family bHLH transcription factor 3)
- NEGR1 (neuronal growth regulator 1)
- SEC16B (SEC16 homolog B, endoplasmic reticulum export factor)
- NCOA1 (nuclear receptor coactivator 1)
- DNAJC27 (DnaJ heat shock protein family (Hsp40) member C27)
- LRRIQ3 (leucine rich repeats and IQ motif containing 3)
- MC4R (melanocortin 4 receptor)
- TUB (TUB bipartite transcription factor)
- CRYZ (crystallin zeta)
- IKZF1 (IKAROS family zinc finger 1)
- EFR3B (EFR3 homolog B)
- HNF4G (hepatocyte nuclear factor 4 gamma)
- DENND2B (DENN domain containing 2B)
- EIF3F (eukaryotic translation initiation factor 3 subunit F)
- COBL (cordon-bleu WH2 repeat protein)
- CBLN4 (cerebellin 4 precursor)
- FPGT-TNNI3K (FPGT-TNNI3K readthrough)
